GO0010936 negative regulation of macrophage cytokine production
Mus musculus, miEAA, miRWalk GO mature

microRNAs (1):
mmu-miR-29b-3p
